Gene list: prostate sarcoma
Species: Homo sapiens
Database: Harmonizome dataset DISEASES Text-mining Gene-Disease Association Evidence Scores
Description: A prostate cancer that is located_in the prostate. (Human Disease Ontology, DOID_4054)
Set type: disease
Association: gene-disease associations from automated text-mining of biomedical literature
Measurement: association by text-mining

Genes (21):
- FNDC1 (fibronectin type III domain containing 1)
- PLCB2 (phospholipase C beta 2)
- GSAP (gamma-secretase activating protein)
- RASD1 (ras related dexamethasone induced 1)
- CKMT1A (creatine kinase, mitochondrial 1A)
- CKMT2 (creatine kinase, mitochondrial 2)
- CKMT1B (creatine kinase, mitochondrial 1B)
- KLK3 (kallikrein related peptidase 3)
- CKB (creatine kinase B)
- CKM (creatine kinase, M-type)
- AMACR (alpha-methylacyl-CoA racemase)
- GATA3 (GATA binding protein 3)
- KRT8 (keratin 8)
- KRT5 (keratin 5)
- MB (myoglobin)
- CD34 (CD34 molecule)
- KRT7 (keratin 7)
- MMP1 (matrix metallopeptidase 1)
- MYOD1 (myogenic differentiation 1)
- PGR (progesterone receptor)
- AR (androgen receptor)
